Kidney Failure, Chronic
Homo sapiens, Harmonizome dataset DisGeNET Gene-Disease Associations

Link: https://www.disgenet.org/browser/0/1/0/C0022661
Set type: disease
Association: gene-disease associations curated from genetic association studies
Measurement: genetic association by data aggregation from genome-wide association and other genetic association studies

Genes (772):
ICAM1 CCR1 DSCAM AQP2 IGF2R MFAP1 CDON CD24 OGG1 SMUG1 ATP5PF SLC7A7 IGFBP1 LUM FRMD3 SEMA6D HMGCR VWF GPT PTER CREBRF INS CRHR1 HDAC9 IL2RA
ALOX5 SLC34A1 TNIP1 NPHP3 KLRC4-KLRK1 AFP PTGS1 PPIG GRHPR INF2 SLC47A1 APRT MYH9 FCGR3B LIG4 SMARCAL1 CALM2 DIO1 SLC33A1 ABCB1 CD40LG CBR1 ARNT IRS1 ACTB
SMCP F3 PTGER4 TNFRSF11B EPOR MCAM PRKCB GSTM2 WNT1 FIS1 MTRF1 ZGLP1 SGK1 GSTA1 RREB1 DECR1 NFATC1 SHH GNB3 PRKD1 IL20 MOK CCR6 ZC4H2 CCL2
CRK GIP TFPI CUBN SLC6A13 NOS2 EDNRA PTPRN2 BDKRB2 SERPINE1 POLDIP2 SPESP1 COL11A2 GAD1 PTGS2 PIP5K1B MUTYH RUNX2 APOL3 CCR4 CRP PRTN3 NFAT5 BMP4 KIDINS220
PTHLH MET TFDP2 LPIN1 NAT8 AGXT RTN1 TPD52 C1QL3 MEN1 SOD1 INHBC NFE2L2 CXCR2 SYT1 CYP1A1 FCAR SLC19A3 CCSER1 LBP NT5C1A ACADS PRKAB1 EGF S100A4
CCHCR1 GRAP2 AOC1 SLC9C1 SLC17A5 PARP1 FOXP3 BTBD8 SREBF1 TINAG PSMA6 CEBPZ CFHR5 ANXA5 CAPG CHP1 PDXP MBL2 FGF13 PRSS54 BNIP3 ALB VDR EDN3 TNNI3
AFF3 PTPRF LRP2 NTAN1 NCF1 PLP1 CYBA PSEN1 WDR11 IL1A INSR MAPK1 L3MBTL3 FASN TLR9 CSH2 DDC FLOT2 KCNJ1 OR10A4 KIR2DS2 FBN2 SMAD3 CYP24A1 ESPN
C6 LPA HPGDS CBLIF NOX4 ATF7IP ACKR2 IL17A B3GAT1 KLK4 MICA CTLA4 WNK1 CXCL16 KLK1 CRH VCAM1 COX5A NFIC AHSA1 ATP12A CHGA FOXO3 MEST DIDO1
UTS2 TMEM245 F10 APEX1 BMP7 MTOR TRAF6 NPPB NPHS1 GCKR CPOX DPEP1 KNSTRN TGFB1 PPP6R3 CHPT1 CD46 TIMP1 DNASE1 MMP2 CR1 KCNQ1 TTR RARRES2 FCN1
CASR HLA-G BEST1 SOAT2 FGF21 DNAH17 BGLAP FADS1 LCAT ZMIZ1 PRKAG2 GNG7 KLK3 GNAO1 LTB TLL1 HNF4A CFH SIK1 CSH1 CASP3 INVS RNF19A F5 IGF1
CLTC CNTN3 APOB UMOD SLC22A2 SLC30A8 GLP1R ABCC3 CYP11B2 WNT4 DGAT2 CLU PDXDC1 MGP SLC24A5 FN1 SLC46A1 AGTR1 GALNT3 FGB MTHFR KLRK1 DACH1 NPHS2 EFNB2
ABCG1 HLA-DQB1 RNLS SREBF2 NOS3 PRODH ALK POSTN KCNMA1 KEAP1 NFKB1 TEAD1 SELENBP1 RELA HIF1A SOST PRKAA1 ADA TLR4 SLC22A1 GUCA2B HLA-DRB1 OTOGL SOD2 HSPA9
SLC5A2 CCR3 MMP20 ALDH2 MCF2L AGER FCGR3A GFRA3 CYP2D6 CDH13 GGT1 RBP4 PAPPA SLC3A1 THEM4 ABCA1 FABP1 UCP2 MYO19 ENPP1 APOL4 HSD11B2 POU2F3 FADS2 CAT
SCEL ERBB4 TRPS1 KNG1 LRIG1 CYBB REN CD27 TIMP3 VEGFA WDHD1 RNASE2 CPD SLC19A1 TRPV1 ADRA1A UROD FOLH1 TLR2 CHDH FGF2 FABP4 BECN1 PCSK7 ABO
PIK3CD STAT1 KLKB1 COL1A1 ATR GCG RGS14 IL6 SCARB1 GJA10 EGFR STS ECE1 CTNNB1 RBM39 EPB41L4B MPO SLC6A3 PPARA NPHP1 FNDC5 RAC1 NPY HILPDA ADM
LCN2 MEIS1 HDAC2 CCL5 CTSS ISG20 NLRP3 SLC9A6 WDR37 LMX1B RHOV CCR7 YWHAZ NAT2 TFPI2 ZAR1L WIPF1 CD36 ERCC8 HNF1B F2 ACAT1 APOL1 UBE2Q2 PLB1
CNDP1 CD59 HMOX1 WT1 PRKAA2 CD40 ATP4A PCSK9 SHROOM3 SLCO2B1 ADRA1B TIMP2 CD14 SFI1 ADCY8 LRSAM1 CST3 ENHO BDNF FANCD2 SLC13A3 EDN1 SLC4A1 HP PPP1R2C
SMARCA4 IFNG PLCL1 HDAC1 PKD2L1 CCL15 SHC1 LYPD4 MCIDAS SLC16A9 DRD1 RUNX3 P2RY12 DNAJB11 MTR LPL TNFRSF8 BDKRB1 VKORC1 SERPINA1 PDZRN3 ODC1 COL4A4 HOGA1 CYP2C19
MAP2K5 AGT PLXDC2 PPARG SELL GATM PLCE1 DNAJB9 IL4R PIK3CB RBM45 POMC ACHE TGFB2 MMP24 IL10 SMARCB1 ERAL1 S100A9 NR3C2 MYRF TAC1 DNM1L GHRL PLAU
CD19 FTO ADRB2 LMNA SLC22A16 ADRA1D IDI2 CLCNKB OLR1 CYP2B6 LGALS3 COQ8B PTGES ASPG ADIPOQ GH1 MSR1 ACP5 AMBP GSTP1 ARID4B CYP3A4 CLDN19 VIPR1 CPT1A
GSN POR KIRREL2 EXOSC3 VIL1 MIF CXCL8 TRPC6 MGAT4C PAX2 TCF21 SLCO1B1 IL4 ABCG8 TAP2 CORO7 GPX1 SLC7A9 SLC9A1 IFNA13 PDILT THSD7A LUC7L3 DCDC2 SARNP
COX8A BRCA2 ST8SIA4 EPO SIRT6 TGFA TP53 CPS1 CSF2 IL18 NR3C1 ADD1 C9 MMP9 AVP JAG1 INSRR TLR3 CD2AP IGFBP3 BSND ASS1 KLF15 SOCS2 HLA-A
ADIPOR1 RCBTB1 SCGB1A1 VHL RFXANK HFE HPSE CFHR3 MEFV IL1RN COL4A3 LIPC TRPV2 PKD1 SLC9A3 OPTN TNFRSF1B SAA1 TNF ABCG2 TRIM49B GOT2 SPP1 GRN TTC21B
SLC25A26 NQO1 HLA-DQA1 HSD11B1 RET AIMP2 TBC1D9 FBXO32 TMEM229B PTX3 GORASP1 HNF1A DHX16 ACTN4 NOS1 PTGDS CCR2 GYPA IL17RA ACE ZNF410 SLC2A9 CD68 NGF BMP2
P2RX7 TCF7L2 ADIPOR2 GABPA CYP3A5 ARSA IL1B KIR3DL2 LHCGR SDCCAG8 CHI3L1 OPA1 LINC02210-CRHR1 RAPGEF5 EPHB2 RNASE3 PLA2G1B GSTM1 DAB2 AGTR2 PGF SYNE2 CRHR2 PLA2G2A LDLR
GSTK1 ANKH HLA-B SLC9A5 C1QL1 KL MUC1 SHBG LIMK2 APOA1 IL25 GOLGA6A EHMT1 CD28 STAT4 PKD2 CPT2 KIR3DL1 RETN CFHR1 IL2 MSC DLGAP2 EPAS1 CD80
RPN1 S100A10 CERS4 LARP4B MOCOS ATN1 GRAMD2B CX3CR1 ELANE AHSG MTM1 PIK3CG ZMPSTE24 DPP4 RBBP4 COL4A1 CAV1 SCT DMD CCR5 PTX4 GLA PIK3CA ACADL COL4A5
SMARCA2 GSTT1 CCN2 ERFE NXPH1 DBP FLT1 TMEM258 ARG2 MCTP2 C3 NUP42 PTH ADAMTS13 STAT6 SLC12A3 XRCC1 SOX2 ELMO1 ELOVL2 B2M BTBD9 CREB1 MFN1 CD151
SELP ETF1 BCAS3 ENTPD1 C12orf75 ACE2 TNFRSF1A COL4A2 HAVCR1 HLA-DQB2 PRDX5 CXCL12 LEP NR4A1 GLB1 ID2 PTH1R HAMP APOE SELE ESR1 WDR72 PCSK2 IL31 FOXD3
GEM HBEGF BCL2 MTFMT SLC19A2 ATXN2 CLDN16 ITGA2B MAMLD1 XDH MAPK14 LPP RGMA GTPBP4 CABIN1 ABCC2 BMS1 IFNA1 KTN1 ZNF618 HGF CCL14 PLA2G10 EPCAM APC
ATM MLXIPL AFG2B MMP1 PON1 NRG4 KIR2DS1 SLCO6A1 NEK8 FGF23 SKOR1 ACACA SFMBT1 KIR3DS1 WNT7B GUCA2A DGAT1 CD163 SIPA1L3 ATP6AP2 TERT CLCN5
